# dolichol kinase activity

Organism: Sus scrofa
Source: Gene Ontology annotations
Aspect: molecular function
Evidence codes: IBA biological aspect of ancestor; IEA electronic annotation

Catalysis of the reaction: CTP + dolichol = CDP + dolichyl phosphate.

Genes annotated directly (1):
- DOLK (dolichol kinase): enables, IEA; IBA

Identifier: GO:0004168
Parent terms: is a kinase activity; is a phosphotransferase activity, alcohol group as acceptor
